Organism: Mus musculus
Source: Enrichr library Allen Brain Atlas
Set type: genes expressed above or below the brain average in a brain structure
Resource: http://www.brain-map.org/

Up-regulated or higher (301):
A1cf, Aacs, Aasdh, Abca8b, Abhd14b, Abhd16a, Acvr2a, Aff3, Akirin1, Aldh18a1, Alkbh8, Ankra2, Apom, Arpc5, Arsa, Ascc2, Ascl2, Ash1l, Astl, Atoh8, Auts2, B4galt3, B4galt6, Bbs7, Blcap,
Bmp3, Bmp4, Bop1, Brd3, Brd7, C1ORF86, C4ORF26, C4ORF33, C5ORF52, Cables1, Camk2d, Casp3, Cav2, Cbl, Ccdc148, Ccdc39, Ccdc54, Cd68, Cdh4, Cebpa, Cep55, Cetn2, Chchd6, Chek1, Cldn9,
Cmtm4, Cnga4, Cnih3, Cnot1, Col4a1, Col7a1, Colgalt1, Cox6b2, Cpt1c, Crtc2, Cyb5b, Cyba, Cyp1a1, Cyp8b1, Dab2ip, Dr1, Dtymk, Ebna1bp2, Eef1e1, Efl1, Efna1, Eif2ak3, Eif2b2, Entpd6, Epha3,
Epm2a, Esrp1, Ess2, Fam120c, Fam149b, Fam162a, Fat1, Fbf1, Fbxl6, Fem1a, Ffar2, Filip1, Fsd2, Fstl3, Ftsj3, Fyco1, Gabra2, Galk2, Gdf5, Glce, Glod4, Glt8d1, Gmip, Golga7, Gpr62,
Gpr85, Gps2, Grhl1, Grpr, Gstk1, Gtf2h4, Ppox, Hic1, Hif1a, Hinfp, Hint2, Hipk4, Hmbs, Hnrnpul2, Hsh2d, Hspa1l, Ilkap, Itga2b, Kcng1, Elk1, Kcnv2, Kctd4, Kctd6, KIAA0020, KIAA1598,
Kif23, L2hgdh, Ldaf1, Lhfpl1, Lima1, Lime1, Lipn, Lmo7, Lpar3, Lpcat3, Lsm12, Luzp2, Lypd1, Macrod2, Mapk7, Marcksl1, Matn2, Mbtd1, Mc2r, Mdc1, Mdp1, Meaf6, Mef2b, Megf8, Hgf,
Metrnl, Mios, Mip, Mkln1, MORC2, Mphosph6, Mrpl44, Mrps31, Mxd4, Myo9b, Neo1, Nfu1, Nkain2, Nppc, Nr2f1, Nras, Ntsr1, Nucb2, Nudcd3, Nudt14, Nup43, Ocrl, Odad3, Oprk1, Otulinl,
Pak3, Pard3b, Parp14, Pcsk9, Pde9a, Pibf1, Pik3ap1, Pim2, Plcz1, Plekhf2, Plscr3, Ccn3, Podnl1, Pold4, Ppp1r15b, Ppp6c, Prkci, Prpf39, Prph, Prr3, Pth2r, Ptpn6, Ptprc, Ptprg, Ptrh2,
Ptx3, Pyy, Qtrt1, Rab43, Rhbdd1, Rhbdf1, Riok3, Rnase6, Ror1, Rpl3l, Rps6ka2, Rpusd1, Rreb1, Rrp12, Ryk, Saa1, Samd4b, Sbsn, Scml4, Sec16a, Sh3bp1, Shmt1, Siglecg, Six1, Slc17a4,
Slc25a22, Slc25a44, Slc26a2, Slc26a8, Slc2a10, Slc2a3, Slc35a4, Slc35f5, Slc4a10, Slc52a2, Slc68a1, Slc9a2, Slc9a4, Slitrk5, Smoc1, Smpd4, Snrnp27, Snx12, Sox6, Sp7, Spink8, Ssh1, Ssr3, Stx11, Syt17,
Tarm1, Tbc1d19, Tbx20, Tceal5, TCTE3, Polk, Tex10, Tfdp1, Tfpt, Thbs3, Thoc3, Thra, Tmem247, Tmlhe, Tnr, Lcp1, Tpd52l1, Tpp1, Traf1, Trarg1, Trhr, Trim56, Trmt5, Trpc5, Trub1,
Ube2q1, Ubiad1, Ucma, Uimc1, Ulbp1, Usp10, Vps4a, Wrap53, Wt1, Wtip, Xpo7, Xrcc6, Yju2, Yme1l1, Ypel1, Ywhab, Zbtb10, Zc3h14, Zfp346, Zfp697, Zfp706, Zfp830, Zfp92, ZNF280B, ZNF395,
ZNF502

Down-regulated or lower (300):
Lpar1, Ddr1, Or52b4, Nrip2, Sufu, Tigd2, Fancc, Aspa, Ing1, Spata3, Rbm27, Ccdc61, Utf1, Nbas, Crbn, Smarcd2, Urod, Vwf, Lrrtm2, Casp9, Tnnt1, Ddx11, Nkain4, Shcbp1, Psmb9,
Sfr1, Pgm1, Scn4b, Inpp5a, Ociad1, Hspa13, C20ORF141, Golgb1, Gk2, Tpcn2, Stk33, Gsx1, Paqr7, Hoga1, Aifm1, Gem, ZNF444, Arhgef10l, Cd3g, Nr1h2, Galnt12, Anxa5, Ube2u, Or10q1, Klhl1,
Snx19, C2ORF88, Coro6, Ppy, Lgi3, Tmx3, Cyp27a1, Kcnj10, Lpar6, Cyp2r1, Myl9, Ugt8a, Isl1, Tpo, Deptor, Cldn22, Mog, Hoxa10, Actr5, Tsc22d3, Hormad1, Pmp22, Dcdc5, Lrrc20, Sema7a,
Or6n1, Cdr2l, Cntn6, Timm8a1, Arhgef40, Clec5a, Gnb3, Bean1, Slc6a13, Nus1, Plod1, C14ORF93, Jam2, C6ORF120, Slc18a2, Colec11, TRIM6-TRIM34, Psat1, Uts2, Acbd3, Adamtsl4, Slc38a2, Slc25a15, Mrpl19, Selenop,
Zfp521, Irf7, Ptger1, Mtss1, Cldn12, Ptar1, Dnmt3b, Zic5, Metrn, Lrrc3c, Plp2, Rassf4, Zscan5b, C1ql4, Taok2, Cd82, Trip6, Ggct, Cyb5d1, Dnajc5b, Fndc5, Grhl2, Odf4, Cmpk2, Zfp30,
P2rx5, Uap1, Agtrap, Fgf18, Prpsap2, Plekhh1, Apeh, Gbe1, Slc39a14, Akap12, Dscam, Or10j5, Dek, Tcf7l1, Pip4p2, Rnf13, Frs3, Serpinb7, Iah1, Il17rb, Csf1, C16ORF52, Cdc37l1, Rab37, Plcb4,
Spint4, Capn2, Ripk2, Myf5, Myo1a, Rab31, Cpxm1, Stk24, Tchp, Tpra1, Chat, Ddx52, Cldn7, Tdrd1, Adam11, Ttc7, Mrpl24, Recql5, A4galt, Fam169a, Mobp, Tspan12, Hepacam, Fnta, Scrn2,
Kcnh8, Ttyh2, Tshb, Slc34a1, Scgn, Mid1, Hjurp, Pcdhb2, Esyt1, Hvcn1, Art3, Pptc7, Fbxo32, Cebpg, G6pdx, Apln, Ripply2, Phactr4, Ptgds, Ufsp2, Pex7, Ube2v2, Il6st, Kcnip4, Mill2,
Vsig10l, Tmtc4, Serpinf1, Zbtb5, Gpr139, B3galt5, Prdx1, Nog, SERPINB1, Hivep1, Prss41, Slc11a2, Carmil1, Rnf8, Gatm, Cfh, Zfhx4, Slc28a3, Nol7, Klk6, Avil, Cacna2d2, Bcl6b, Cpeb2, Arhgef10,
Hadhb, Pals2, Ntn4, Slc39a13, SIAH1, Cwf19l2, ZNF567, Il15ra, Syt15, Slc39a2, Cdk2ap2, C11ORF52, Pknox1, ZNF251, Kctd8, Pappa2, Gemin7, Awat2, Glra1, Panx2, Rad50, Pdcd1, Mif4gd, Gp2, Mier1,
Pld5, Grm6, Glra4, Higd1a, Pcbd1, Ufc1, Mcm8, Sema3d, Cd164l2, Ephb1, Dennd4b, Ptgfr, Prrx2, C20ORF196, Pir, Mul1, Lingo4, Fads6, Usp42, Coxfa4l2, Kif13a, Chpf, Scn1a, Tubb1, Samd3,
LOC101928991, C9ORF69, Kcnj8, Ncoa4, Itpr3, Itgb1, Pcdhb11, Itga3, Fchsd1, Gsr, Tstd2, Lrch1, Col11a2, Tspan8, Auh, Cox7b, Pglyrp2, Pex13, Opalin, Plaat1, Acyp2, Lpo, Plcd1, P2rx6, Prom2

Gene list: lateropallial amygdalopiriform area
